Tacrine
Homo sapiens, DSigDB

Evidence: approved drug, ChEMBL activity

Targets (4):
- ALOX15 (arachidonate 15-lipoxygenase): Potency 12589.3 nM
- CYP1A2 (cytochrome P450 family 1 subfamily A member 2): AC50 3162.28 nM; AC50 501.19 nM
- CYP2D6 (cytochrome P450 family 2 subfamily D member 6 (gene/pseudogene))
- CYP3A4 (cytochrome P450 family 3 subfamily A member 4)
